microRNA set: vascular endothelial growth factor signaling pathway (GO:0038084)
Species: Homo sapiens
Database: miEAA, GO Annotations mature

microRNAs (1):
hsa-miR-26a-5p
